Organism: Homo sapiens
Source: Enrichr library TISSUES Curated 2025
Set type: genes or proteins expressed in a tissue or cell type
Resource: https://tissues.jensenlab.org/Search

Genes (1616):
A1CF AADAC AASDH ABCA9 ABCB6 ABCC10 ABCE1 ABCF2 ABHD17A ABLIM3 ABT1 ACADL ACADM ACBD4 ACD ACOT4 ACOT7 ACOX1 ACOX2 ACSL5 ACTN1 ACTR3B ACTR6 ACTR8 ACTRT3
ACVR2A ACY3 ADAMDEC1 ADAMTS5 ADAP1 ADAT2 ADCK5 ADCY10 ADGRF1 ADGRG5 ADGRL3 ADH1B ADH6 ADIPOR2 ADTRP AEN AFTPH AGR2 AGRN AGTRAP AHCYL1 AHCYL2 AHI1 AHNAK2 AK1
AK4 AKAP1 AKAP7 AKR1A1 AKR1B10 AKR1C1 AKR1C2 AKR1C3 AKR1E2 ALDH18A1 ALDH1A1 ALDOC ALG13 ALPG AMDHD1 AMMECR1L AMT ANAPC1 ANG ANGPT1 ANGPT2 ANKEF1 ANKMY2 ANKRD10 ANKRD13C
ANKRD44 ANKRD49 ANKRD50 ANKRD9 ANKZF1 ANPEP ANXA10 ANXA2 ANXA9 AOC1 AOX1 AP1M2 AP3B1 AP3B2 AP3S2 APIP APOA4 APOB APOBEC1 APPL2 APTX AQP10 AQP2 AQP8 ARB2A
ARFGEF3 ARHGAP29 ARHGAP32 ARHGAP9 ARHGDIA ARHGEF10 ARHGEF10L ARHGEF17 ARHGEF19 ARHGEF38 ARID5B ARL14 ARL15 ARL6IP1 ARMC7 ARMCX4 ARSD ARTN ASAP3 ASB7 ASB8 ASCC2 ASIC5 ASMTL ASPHD1
ASPN ASS1 ATF4 ATF7 ATF7IP ATG16L1 ATL2 ATP10B ATP11B ATP2B1 ATP2C2 ATP4B ATP5F1A ATP6V0D2 ATP8B1 ATP8B2 ATP8B4 ATPSCKMT ATRIP ATXN7 AURKA AZGP1 B3GALT5 B3GNT6 B4GALT4
B4GAT1 BAIAP2 BANK1 BARX2 BATF2 BCAS3 BCLAF3 BCO1 BCS1L BEST2 BIN2 BIVM BLCAP BLTP1 BMP4 BOD1L1 BOLA1 BOLA3 BORA BPGM BRAT1 BRD3 BSPRY BTBD2 BTG1
BTN2A1 BTNL3 BTNL8 BTNL9 C1QTNF1 C1R C2CD4A C8G CA7 CA9 CAB39 CACNA1C CACNB2 CACNB3 CALB2 CALML4 CAMKMT CAPN13 CAPRIN1 CARD14 CARD6 CARMIL1 CASC3 CASD1 CASP4
CASP5 CASZ1 CBLIF CBR4 CBX4 CCDC127 CCDC170 CCDC22 CCDC43 CCDC80 CCDC92 CCHCR1 CCL11 CCL24 CCL26 CCL7 CCM2L CCNB1IP1 CCSAP CD109 CD151 CD164 CD177 CD300LF CD58
CD59 CD79A CD79B CD82 CDC20 CDC23 CDC40 CDC42EP4 CDCA4 CDCA7 CDCA8 CDHR3 CDK10 CDK18 CDK5RAP1 CDK5RAP3 CDKN2AIP CDX1 CDX2 CEACAM20 CEACAM7 CENPN CENPU CEP89 CERS6
CES2 CES3 CFAP410 CFB CGNL1 CHCHD1 CHCHD2 CHCHD4 CHCHD5 CHD8 CHMP4C CHN1 CHP2 CHPF CHST12 CHST15 CHST5 CIAO3 CIDEB CIDEC CIMAP1D CISH CKMT1A CKMT1B CLCA1
CLCA4 CLCN3 CLCNKA CLDN2 CLDN3 CLDN4 CLDN7 CLDN8 CLEC18A CLEC18C CLEC1B CLEC7A CLIC5 CLIC6 CLINT1 CLIP1 CLMN CLPTM1L CLTC CLTRN CLU CMPK1 CNDP2 CNN1 CNNM2
CNOT11 CNOT8 CNPPD1 CNPY3 CNRIP1 COASY COG4 COLGALT2 COQ10A COQ6 COQ8A CORO7-PAM16 CPE CPPED1 CRABP2 CRADD CREB3L1 CREB3L3 CSDC2 CSGALNACT2 CSNK1G2 CTBP2 CTDP1 CTNNA1 CTSC
CTSE CTSL CTSO CTSZ CUX1 CWH43 CXCR3 CXCR4 CXXC1 CYB5D2 CYB5R1 CYBRD1 CYP27A1 CYP2B6 CYP3A5 CYP4A11 CYP4F11 CYP4F12 CYP4F2 CYTL1 DAND5 DAO DBR1 DCAF10 DCDC2
DCHS2 DCUN1D2 DDAH1 DDX24 DDX51 DDX56 DEAF1 DEF8 DEFA5 DEFA6 DEFB1 DENND1C DEPP1 DEPTOR DGCR6L DHDH DHRS11 DHRS3 DHRS4L2 DHRS9 DHRSX DHX32 DHX35 DHX37 DHX58
DIDO1 DIO3 DISP1 DLGAP3 DLX2 DMAP1 DMBT1 DMRT3 DNA2 DNAAF2 DNAI7 DNAJA3 DNAJB12 DNAJB2 DNAJB5 DNAJC10 DNAJC19 DNASE1 DNHD1 DNMT3B DNTTIP2 DOCK10 DOCK2 DOK3 DOK4
DPEP1 DPH2 DPP3 DPP4 DPP9 DPY19L4 DPYS DRC3 DROSHA DST DUS1L DUS2 DUSP2 DUSP3 DUSP6 DVL2 EDC4 EDEM2 EDN2 EEF1A2 EEF1AKMT3 EFHC2 EFNA3 EGF EGLN1
EGLN3 EI24 EIF3L EIF4E EIF4EBP1 EIF4ENIF1 EIPR1 ELAVL1 ELMO3 ELOC ELP6 EMB EMC3 ENDOV EPN3 EPRS1 EPS8L3 ERAL1 ERBB3 ERC1 ERCC6L ERLIN2 ESAM ESRP1 ESYT2
ESYT3 ETF1 ETFA ETFDH ETS2 ETV4 ETV7 EXOC3 EXOC3L1 EXOSC2 EZR FA2H FAAH2 FABP1 FABP2 FABP6 FAH FAM111A FAM114A1 FAM13A FAM151A FAM161A FAM222B FAM234A FAM3A
FAM3C FAM3D FAM50A FANCC FAU FBXL12 FBXL19 FBXL20 FBXL5 FBXO22 FBXO28 FBXW5 FCGBP FDX2 FEM1C FERMT1 FGF19 FGFR1 FGFR4 FGL2 FHIP1B FHIT FIG4 FILIP1 FKBP8
FKBPL FKTN FLAD1 FLVCR1 FLVCR2 FMNL3 FMO1 FNTA FOLH1 FOS FOXF1 FOXI1 FOXRED2 FPGT FRMD8 FSTL4 FTH1 FTL FTSJ3 FUT3 FUT5 FUZ GAA GABARAPL1 GAL3ST3
GALE GALNT11 GALNT12 GALNT9 GALR1 GANC GAPVD1 GAREM1 GATAD2A GATD1 GCHFR GCNT3 GDA GDAP2 GDE1 GDPD2 GDPD3 GEMIN6 GEMIN8 GFM1 GFM2 GGNBP2 GGT5 GGT6 GHDC
GIMAP6 GIN1 GIPC2 GIPR GJB2 GKN1 GLB1 GLB1L2 GLDN GLMP GLO1 GLRX2 GLUL GNE GNPNAT1 GOLIM4 GON4L GOSR2 GPATCH2L GPATCH4 GPBP1L1 GPR107 GPRC5A GPX3 GRAMD2B
GREM1 GREM2 GRHPR GRID1 GRM8 GRSF1 GSDMB GSKIP GSN GSTM1 GTF2IRD2B GTF3C2 GUCA2A GUCA2B GUF1 GUSB H1-0 H2AC11 HABP2 HACD3 HACD4 HADHB HAUS6 HAUS7 HCK
HDAC11 HDAC7 HDAC8 HDHD3 HDX HEATR6 HELQ HEPH HERPUD2 HFE HHLA2 HIBCH HKDC1 HLA-DRA HLX HMBOX1 HMBS HMCN2 HMGB1 HMGN3 HMOX2 HNF1B HNRNPC HOOK3 HOXA9
HOXB5 HOXB6 HOXD10 HOXD9 HPDL HPGD HPS3 HPSE HSD17B11 HSD17B2 HSD3B2 HSP90AB1 HSPG2 HTR2B HTR3A HTR3B HTR4 IAH1 IARS1 ICA1 ICOSLG IDH2 IER2 IFI27L1 IFIT1
IGFBP4 IGFLR1 IL12RB1 IL15 IL17RE IL37 ILF3 ILK IMMT IMPDH2 INO80B INPP1 INSC INSL5 INTS11 INTS12 IRF2BP1 ISG15 ISOC2 ITGA9 ITGB7 ITLN1 ITLN2 ITM2C ITPKB
JCHAIN JDP2 KANSL3 KATNBL1 KAZALD1 KCNJ13 KCNK15 KCTD11 KCTD5 KCTD9 KERA KHNYN KIAA1191 KIAA1549 KIF16B KIF20B KIF21A KIF24 KITLG KLC3 KLC4 KLHL15 KLHL24 KLHL28 KLK6
KLKB1 KMT5B KRT18 KRT20 KRT24 KRT8 KRTAP13-3 KRTCAP2 L3MBTL2 LAMB1 LAMTOR5 LARP1B LEFTY1 LEO1 LGALS12 LGALS3 LGALS3BP LGALS4 LGALS9 LGALS9C LIF LILRB5 LIMA1 LIME1 LIPH
LMLN LMNA LMO2 LNX2 LOC102723996 LOC102724652 LONRF3 LPCAT4 LPP LPXN LRG1 LRP12 LRRC14 LRRC19 LRRC2 LRRC49 LRRFIP2 LSAMP LSG1 LSR LTB LTBP3 LUM LYG1 LYPLA2
LYRM1 LYZ MAFF MAGEA4 MAGI3 MAIP1 MAMDC2 MANF MAP3K10 MAP3K9 MAPKAPK3 MARCHF1 MARS1 MARS2 MBD4 MBLAC2 MBOAT7 MBTD1 MCRIP1 MDM2 MDP1 MECP2 MED18 MED4 MELK
MEP1A MEP1B MEPCE MEST METAP2 METTL18 METTL25 MFN1 MFSD1 MFSD11 MFSD6 MGAM MGME1 MICAL1 MICAL2 MICALL2 MICOS10-NBL1 MIOX MISP MLLT6 MLXIPL MMAB MMP7 MOB2 MOCS1
MOCS2 MOGAT1 MOGAT2 MORF4L1 MPPED2 MPZ MPZL3 MRAP2 MREG MRM1 MRPL11 MRPL34 MRPL38 MRPS11 MRPS34 MRPS7 MS4A10 MS4A12 MSMO1 MSTN MT1M MT1X MTAP MTARC2 MTERF1
MTERF4 MTG2 MTHFD2 MTIF3 MTMR11 MTMR9 MTTP MUC12 MUC13 MUC17 MUC2 MUC20 MUC3B MUC4 MUC5AC MUCL3 MYCT1 MYH11 MYH14 MYL6 MYLK MYO1A MYO5B MYO6 MYO9B
MYOM3 N4BP2L2 NAA16 NAA35 NAA50 NAALADL1 NABP1 NAGPA NAGS NARS1 NCBP3 NCKAP1L NDE1 NDRG2 NDUFA9 NECAP2 NEK3 NELL2 NEMF NEUROG3 NFIB NIPSNAP1 NIPSNAP2 NKAIN3 NKAP
NKAPD1 NKX2-3 NLGN1 NLRP2 NLRP3 NLRX1 NMNAT3 NMRK1 NMUR2 NOB1 NOP14 NOP16 NOP2 NOSTRIN NOX1 NOXA1 NOXO1 NPHS2 NPRL2 NQO1 NR1H4 NR1I3 NR2C1 NRF1 NRG1
NRIP2 NSMF NSUN3 NSUN4 NTRK1 NUCKS1 NUDT13 NUFIP1 NUP160 NUP37 NUP62CL NUP85 NXPE1 NXPE4 OAS1 OCEL1 ODAPH OGFOD2 OGG1 OGT OLFM4 ORMDL3 OSBPL2 OSBPL5 OSMR
OTUB1 OTUD5 OTULINL OVCA2 OXCT1 P3H1 P4HA3 P4HB P4HTM PAFAH1B1 PAG1 PALM2AKAP2 PAMR1 PAPSS2 PAQR5 PAQR7 PARP12 PARP8 PARVB PATZ1 PAX4 PCDH18 PCDHGA5 PCGF2 PCNP
PCNX1 PCNX2 PCNX4 PDCD6 PDCD7 PDE10A PDE9A PDSS1 PDZK1 PECR PEDS1 PEX11A PEX26 PEX6 PFDN1 PFN1 PGA4 PGA5 PGAP3 PGGHG PGPEP1 PHETA2 PHF10 PHF20L1 PHF23
PHF5A PHKA2 PHOSPHO1 PICK1 PID1 PIF1 PIGG PIGO PIGR PIKFYVE PIM3 PIMREG PITPNM1 PKNOX2 PKP3 PLA2G15 PLA2G2A PLA2G4F PLAAT3 PLAGL1 PLBD1 PLCD3 PLD3 PLEKHA1 PLEKHA3
PLEKHA5 PLEKHB2 PLIN3 PLIN4 PLK1 PLK2 PLOD3 PLS1 PLSCR1 PM20D1 PMEL PMF1-BGLAP PMP22 PMPCA PNPLA6 PODN PODNL1 POF1B POGZ POLDIP2 POLR1A POLR1D POLR2J POPDC2 POT1
POU2AF1 POU2AF3 POU2F3 PPHLN1 PPIE PPIL4 PPM1A PPP1R11 PPP1R12A PPP1R14D PPP1R1B PPP1R21 PPP1R26 PPP1R37 PPP1R9A PPP2R1A PPP2R5D PPP4R3A PQBP1 PRDM10 PRICKLE3 PRKAA1 PRKCZ PROC PROM1
PRPF4 PRPF40B PRPF6 PRR5 PRRC2C PRSS8 PSEN2 PSG3 PSKH1 PSMB10 PSME3IP1 PSTK PTGDR PTGER3 PTPN12 PTPN3 PTPN4 PTPRB PTPRJ PTPRR PTTG1IP PUDP PYCARD PYY QPCTL
RAB11FIP1 RAB17 RAB1A RAB22A RAB25 RAB3IL1 RAB7B RAD17 RAI1 RALGPS1 RANBP3 RARG RASAL3 RASSF6 RASSF9 RBKS RBM15B RBM28 RBM8A RBP5 RECQL5 REG3A REG4 REL RELA
RELT RERGL RESF1 RETNLB RETREG1 RETSAT REXO1 RGN RGS14 RHEBL1 RHOA RHOF RHOJ RIMBP2 RIMS1 RIPOR1 RNASE1 RNASE2 RNASE3 RNASEH1 RNASET2 RNF111 RNF121 RNF166 RNF167
RNF185 RNF186 RNF19A RNF20 RNF32 RNF38 ROBO4 RORC RP1L1 RPL15 RPL18 RPL21 RPL26 RPL27A RPL28 RPL3 RPL35A RPL37 RPL39 RPL5 RPLP0 RPP21 RPS10 RPS19 RPS2
RPS29 RPS5 RPS6 RPS6KA1 RPS9 RRP1B RRP7A RSAD1 RSL1D1 RSL24D1 RSRC2 RUBCNL RUVBL2 SACK1E SAE1 SAMD9 SART1 SBF2 SCAP SCAPER SCEL SCFD2 SCN5A SCNN1A SDCBP
SDHA SEC11A SELENBP1 SELENOO SEMA4A SEMA4B SEMA4D SEPTIN11 SERBP1 SERPINA1 SERPINA4 SERPINB1 SERPINB5 SERPINB6 SETD2 SETD5 SETDB2 SFTA2 SGIP1 SGK3 SGO2 SH3BP5L SH3D19 SH3RF2 SHQ1
SHROOM3 SIAH1 SIDT1 SIGIRR SIRT7 SLC10A2 SLC12A2 SLC12A8 SLC13A1 SLC14A1 SLC15A1 SLC16A1 SLC16A9 SLC17A4 SLC17A5 SLC19A1 SLC19A2 SLC22A11 SLC22A12 SLC22A2 SLC22A23 SLC22A4 SLC22A6 SLC22A7 SLC23A1
SLC23A3 SLC25A16 SLC25A34 SLC25A39 SLC25A40 SLC26A3 SLC26A6 SLC27A2 SLC28A1 SLC28A2 SLC28A3 SLC29A1 SLC29A3 SLC2A3 SLC2A4 SLC2A5 SLC30A5 SLC30A9 SLC34A2 SLC35A2 SLC35B2 SLC35B3 SLC35D2 SLC35F2 SLC35H1
SLC36A1 SLC37A4 SLC38A12 SLC38A6 SLC39A14 SLC39A3 SLC39A5 SLC39A9 SLC41A3 SLC44A3 SLC44A4 SLC47A1 SLC47A2 SLC51A SLC5A10 SLC5A12 SLC5A4 SLC5A6 SLC5A9 SLC61A1 SLC66A1 SLC6A18 SLC6A7 SLC71A1 SLC7A2
SLC9A2 SLC9A3 SLC9A8 SLITRK6 SLPI SLTM SLU7 SMAGP SMAP1 SMAP2 SMARCC2 SMARCD2 SMCO4 SMG8 SMIM3 SMIM30 SMPDL3B SMR3B SMTN SMTNL2 SMUG1 SMYD2 SMYD3 SNAP47 SNCG
SNRNP25 SNRPF SNTA1 SNX2 SNX3 SNX7 SOAT2 SOD1 SOD2 SOD3 SOX10 SPAG16 SPAM1 SPATA20 SPATA7 SPCS3 SPDEF SPDL1 SPG11 SPG7 SPIB SPINT1 SPINT2 SPNS1 SPON2
SPRTN SPTY2D1 SQLE SRI SRPRB SRRM5 SRSF5 SRSF6 SRSF9 SS18L1 ST13 ST6GALNAC6 ST7L ST8SIA1 STAP2 STARD3 STARD3NL STARD5 STC1 STEAP3 STK16 STK17A STN1 STOML1 STT3A
STUB1 STX12 STX3 STXBP6 SUGP2 SULF2 SULT1A1 SUMF1 SUMF2 SUPT3H SURF1 SUSD2 SVEP1 SWT1 SYBU TAC1 TACR2 TADA2B TADA3 TAF1B TAF2 TANK TASP1 TBC1D23 TBC1D2B
TBC1D9B TBCD TCEA3 TCEANC TCF19 TCF7L2 TCP1 TCTN1 TDG TDP2 TEFM TENT4B TENT5A TENT5C TERF2IP TET3 TFB2M TFF1 TFF2 TFF3 TGFA TGFB1 THEMIS THNSL2 THOC5
THOC7 THUMPD2 TIGD6 TINAGL1 TIPE2 TLDC2 TLE1 TM2D3 TM4SF20 TM4SF4 TM9SF2 TMBIM1 TMC4 TMC7 TMCO4 TMED10 TMEFF2 TMEM107 TMEM125 TMEM134 TMEM139 TMEM143 TMEM161A TMEM183A TMEM184A
TMEM184C TMEM185B TMEM187 TMEM200A TMEM205 TMEM214 TMEM223 TMEM248 TMEM252 TMEM260 TMEM267 TMEM39A TMEM39B TMEM45B TMEM54 TMEM61 TMEM80 TMEM86A TMIGD1 TMPRSS15 TMPRSS4 TMTC3 TMX1 TMX3 TNFRSF10B
TNFRSF21 TNIP1 TNPO3 TNS2 TOR4A TP53 TP53I13 TP53RK TP73 TPD52 TPK1 TPM1 TPM2 TPST2 TRABD2A TRAF3IP2 TRAPPC11 TRAPPC13 TRAPPC3 TRAPPC5 TRIM15 TRIM31 TRIM39 TRIM8 TRIOBP
TRIP10 TRIT1 TRMO TRMT2A TRMT2B TRMU TRNAU1AP TRPM6 TRPM7 TRPV4 TRPV5 TSC22D1 TSC22D3 TSEN15 TSEN2 TSKU TSPAN1 TSPAN13 TSPAN3 TSPAN33 TSPAN8 TTC23 TTC3 TTC38 TTI2
TUBA1C TUBAL3 TUT1 TXNDC12 TXNDC15 TYW1 TYW2 UBA5 UBAP1 UBE2E1 UBE2S UBQLN4 UBXN1 UBXN11 UCK1 UGT1A10 UGT1A8 UGT3A1 UNC45A UNC5CL UPK3B UPP1 URM1 USH1C USP22
USP34 USP48 UTP6 UVSSA VIL1 VIPR1 VIRMA VPS16 VPS26A VPS33A VPS35 VPS45 VPS52 VPS8 VRK2 VSIG10 VSIG2 VTA1 WBP1L WDFY3 WDR1 WDR13 WDR33 WDR44 WDR55
WDR77 WDR83OS WDR91 WFDC1 WFDC2 WNT11 WSB1 XDH XPNPEP2 XRN1 XRN2 YIF1B YPEL5 YRDC YTHDF1 YWHAZ YY1AP1 ZBTB20 ZC4H2 ZCCHC10 ZCCHC7 ZCCHC8 ZDHHC2 ZDHHC3 ZDHHC7
ZFAND1 ZFP2 ZFP64 ZFR ZG16 ZNF212 ZNF217 ZNF22 ZNF248 ZNF250 ZNF280C ZNF280D ZNF3 ZNF33B ZNF394 ZNF483 ZNF496 ZNF507 ZNF513 ZNF524 ZNF529 ZNF552 ZNF555 ZNF561 ZNF562
ZNF564 ZNF573 ZNF579 ZNF586 ZNF616 ZNF641 ZNF644 ZNF655 ZNF816 ZNF821 ZNF830 ZSCAN9 ZSWIM1 ZUP1 ZWINT ZZZ3

Set: INTESTINE
